Organism: Homo sapiens
Source: Enrichr library Orphanet Augmented 2021
Set type: genes associated with a disease
Resource: http://www.orphadata.org/

Genes (101):
- TPBG (trophoblast glycoprotein)
- KIRREL1 (kirre like nephrin family adhesion molecule 1)
- COL4A5 (collagen type IV alpha 5 chain)
- RCOR2 (REST corepressor 2)
- EDNRA (endothelin receptor type A)
- IGSF3 (immunoglobulin superfamily member 3)
- CD276 (CD276 molecule)
- SERPINH1 (serpin family H member 1)
- HAND2 (heart and neural crest derivatives expressed 2)
- NOTCH3 (notch receptor 3)
- CLCNKB (chloride voltage-gated channel Kb)
- SEMA3F (semaphorin 3F)
- SH3PXD2B (SH3 and PX domains 2B)
- GLIS2 (GLIS family zinc finger 2)
- TENM3 (teneurin transmembrane protein 3)
- COL4A2 (collagen type IV alpha 2 chain)
- FZD7 (frizzled class receptor 7)
- TEAD3 (TEA domain transcription factor 3)
- SAMD11 (sterile alpha motif domain containing 11)
- SCARA3 (scavenger receptor class A member 3)
- OBSL1 (obscurin like cytoskeletal adaptor 1)
- RBFOX2 (RNA binding fox-1 homolog 2)
- BOC (BOC cell adhesion associated, oncogene regulated)
- PRRX2 (paired related homeobox 2)
- SLC27A6 (solute carrier family 27 member 6)
- MXRA5 (matrix remodeling associated 5)
- PCGF2 (polycomb group ring finger 2)
- COL3A1 (collagen type III alpha 1 chain)
- WNT5A (Wnt family member 5A)
- FRZB (frizzled related protein)
- SULF1 (sulfatase 1)
- CPZ (carboxypeptidase Z)
- MDK (midkine)
- ANTXR1 (ANTXR cell adhesion molecule 1)
- FNDC1 (fibronectin type III domain containing 1)
- PTGFRN (prostaglandin F2 receptor inhibitor)
- ASS1 (argininosuccinate synthase 1)
- FERMT2 (FERM domain containing kindlin 2)
- SIX5 (SIX homeobox 5)
- LMOD1 (leiomodin 1)
- GFPT2 (glutamine--fructose-6-phosphate transaminase 2)
- ECEL1 (endothelin converting enzyme like 1)
- COL5A1 (collagen type V alpha 1 chain)
- ART5 (ADP-ribosyltransferase 5)
- GLT8D2 (glycosyltransferase 8 domain containing 2)
- PCOLCE (procollagen C-endopeptidase enhancer)
- TEAD2 (TEA domain transcription factor 2)
- SLIT2 (slit guidance ligand 2)
- NES (nestin)
- PKDCC (protein kinase domain containing, cytoplasmic)
- LRP4 (LDL receptor related protein 4)
- ADAMTS7 (ADAM metallopeptidase with thrombospondin type 1 motif 7)
- GLI2 (GLI family zinc finger 2)
- RASL11B (RAS like family 11 member B)
- IGFBP5 (insulin like growth factor binding protein 5)
- IGDCC4 (immunoglobulin superfamily DCC subclass member 4)
- UNC5B (unc-5 netrin receptor B)
- ROR2 (ROR family WNT receptor 2)
- MAGI1 (membrane associated guanylate kinase, WW and PDZ domain containing 1)
- TENT5B (terminal nucleotidyltransferase 5B)
- NFATC4 (nuclear factor of activated T cells 4)
- ADRA2C (adrenoceptor alpha 2C)
- COL14A1 (collagen type XIV alpha 1 chain)
- DLG5 (discs large MAGUK scaffold protein 5)
- FKBP10 (FKBP prolyl isomerase 10)
- KIF7 (kinesin family member 7)
- FBLN1 (fibulin 1)
- ADAMTS15 (ADAM metallopeptidase with thrombospondin type 1 motif 15)
- PTK7 (protein tyrosine kinase 7 (inactive))
- CCDC8 (coiled-coil domain containing 8 subunit of 3M complex)
- STC2 (stanniocalcin 2)
- MFAP2 (microfibril associated protein 2)
- FLNC (filamin C)
- TRABD2B (TraB domain containing 2B)
- COL4A1 (collagen type IV alpha 1 chain)
- FBN3 (fibrillin 3)
- CRABP2 (cellular retinoic acid binding protein 2)
- PABPC4L (poly(A) binding protein cytoplasmic 4 like)
- COL6A1 (collagen type VI alpha 1 chain)
- PXDN (peroxidasin)
- ASAP3 (ArfGAP with SH3 domain, ankyrin repeat and PH domain 3)
- COL1A1 (collagen type I alpha 1 chain)
- MEIS3 (Meis homeobox 3)
- PTPRU (protein tyrosine phosphatase receptor type U)
- GLI3 (GLI family zinc finger 3)
- MID1 (midline 1)
- ARHGEF25 (Rho guanine nucleotide exchange factor 25)
- PTPN21 (protein tyrosine phosphatase non-receptor type 21)
- LINGO1 (leucine rich repeat and Ig domain containing 1)
- LRCH2 (leucine rich repeats and calponin homology domain containing 2)
- LAPTM4B (lysosomal protein transmembrane 4 beta)
- PCDH18 (protocadherin 18)
- COL12A1 (collagen type XII alpha 1 chain)
- TEAD1 (TEA domain transcription factor 1)
- NXN (nucleoredoxin)
- CDR2L (cerebellar degeneration related protein 2 like)
- PDZRN3 (PDZ domain containing ring finger 3)
- KIF26A (kinesin family member 26A)
- GPX8 (glutathione peroxidase 8 (putative))
- GAS1 (growth arrest specific 1)
- MYOCD (myocardin)

Set: Brachydactyly type B1 ORPHA:572385
